Organism: Homo sapiens
Source: Probes & Drugs

Targets (4):
- KDM4E (lysine demethylase 4E): biochemical pActivity 4.6
- LMNA (lamin A/C): biochemical pActivity 5.25
- FBXO3 (F-box protein 3): biochemical pActivity 5.05
- TGR: biochemical pActivity 4.1

Compound: NSC622175
